Organism: Homo sapiens
Source: TransmiR v3, ChIP-seq

Level 1: binding at a predicted promoter (404):
hsa-mir-4795, hsa-mir-6724-1, hsa-mir-99a, hsa-mir-7-2, hsa-mir-219a-1, hsa-mir-9902-1, hsa-mir-3184, hsa-mir-6779, hsa-mir-9898, hsa-mir-6505, hsa-mir-3194, hsa-mir-495, hsa-mir-4662b, hsa-let-7b, hsa-mir-6073, hsa-mir-6784, hsa-mir-6089-1, hsa-mir-4800, hsa-mir-1244-1, hsa-mir-1184-3, hsa-mir-3141, hsa-mir-4680, hsa-mir-1302-2, hsa-mir-3190, hsa-mir-4480,
hsa-mir-4645, hsa-mir-27b, hsa-mir-6504, hsa-mir-1179, hsa-mir-451a, hsa-mir-6835, hsa-mir-4662a, hsa-mir-606, hsa-mir-568, hsa-mir-3675, hsa-mir-6796, hsa-mir-92b, hsa-let-7d, hsa-mir-212, hsa-mir-1976, hsa-mir-3159, hsa-mir-33b, hsa-mir-4526, hsa-mir-6788, hsa-mir-4486, hsa-mir-1290, hsa-mir-3615, hsa-mir-651, hsa-mir-190a, hsa-mir-6715a,
hsa-mir-4665, hsa-mir-27a, hsa-mir-4440, hsa-mir-4317, hsa-mir-1286, hsa-mir-6842, hsa-mir-12122, hsa-mir-4802, hsa-mir-548h-2, hsa-mir-6764, hsa-mir-24-1, hsa-mir-1302-4, hsa-mir-3714, hsa-mir-1197, hsa-mir-3960, hsa-let-7e, hsa-mir-29c, hsa-mir-6736, hsa-mir-671, hsa-mir-1291, hsa-mir-4436b-1, hsa-mir-570, hsa-mir-2392, hsa-mir-6124, hsa-mir-3678,
hsa-mir-8059, hsa-mir-2681, hsa-mir-6883, hsa-mir-6737, hsa-mir-758, hsa-mir-4492, hsa-mir-2861, hsa-mir-494, hsa-mir-24-2, hsa-mir-10397, hsa-mir-874, hsa-mir-6770-2, hsa-mir-3143, hsa-mir-10a, hsa-mir-548aa-2, hsa-mir-1228, hsa-mir-6129, hsa-mir-7155, hsa-mir-596, hsa-mir-6733, hsa-mir-125a, hsa-mir-34b, hsa-mir-1205, hsa-mir-922, hsa-mir-3648-2,
hsa-let-7f-1, hsa-mir-4732, hsa-mir-9903, hsa-mir-12119, hsa-mir-6815, hsa-mir-196b, hsa-mir-4471, hsa-mir-10400, hsa-mir-302e, hsa-mir-609, hsa-mir-129-2, hsa-mir-548u, hsa-mir-10522, hsa-mir-6068, hsa-mir-3650, hsa-mir-1271, hsa-mir-5690, hsa-let-7a-1, hsa-mir-889, hsa-mir-4441, hsa-mir-1185-2, hsa-mir-4716, hsa-mir-10401, hsa-mir-10398, hsa-mir-1199,
hsa-mir-4263, hsa-mir-2467, hsa-let-7c, hsa-mir-379, hsa-mir-4304, hsa-mir-548o, hsa-mir-6724-2, hsa-mir-1843, hsa-mir-3180-2, hsa-mir-548z, hsa-mir-4508, hsa-mir-411, hsa-mir-564, hsa-mir-760, hsa-mir-4999, hsa-mir-34a, hsa-mir-7978, hsa-mir-378i, hsa-mir-3175, hsa-mir-5704, hsa-mir-3619, hsa-mir-652, hsa-mir-29b-2, hsa-mir-5189, hsa-mir-5586,
hsa-mir-4674, hsa-mir-1180, hsa-mir-5188, hsa-mir-378d-2, hsa-mir-26a-1, hsa-mir-146b, hsa-mir-4460, hsa-mir-6859-4, hsa-mir-28, hsa-mir-335, hsa-mir-4503, hsa-mir-5688, hsa-mir-12128, hsa-mir-3183, hsa-mir-4661, hsa-mir-9902-2, hsa-mir-550a-3, hsa-mir-5692c-2, hsa-mir-299, hsa-mir-497, hsa-mir-23a, hsa-mir-144, hsa-mir-4311, hsa-mir-7112, hsa-mir-6861,
hsa-mir-9851, hsa-mir-3134, hsa-mir-4793, hsa-mir-633, hsa-mir-1279, hsa-mir-4257, hsa-mir-1231, hsa-mir-4325, hsa-mir-10396b, hsa-mir-342, hsa-mir-4759, hsa-mir-6088, hsa-mir-563, hsa-mir-551b, hsa-mir-3934, hsa-mir-10392, hsa-mir-6716, hsa-mir-3180-3, hsa-mir-4763, hsa-mir-4757, hsa-mir-4273, hsa-mir-4256, hsa-mir-3162, hsa-mir-6836, hsa-mir-381,
hsa-mir-135b, hsa-mir-99b, hsa-mir-9-1, hsa-mir-6132, hsa-mir-1275, hsa-mir-3197, hsa-mir-3649, hsa-mir-6741, hsa-mir-132, hsa-mir-4671, hsa-mir-7849, hsa-mir-10396a, hsa-mir-670, hsa-mir-380, hsa-mir-5698, hsa-mir-6859-2, hsa-mir-634, hsa-mir-6076, hsa-mir-544a, hsa-mir-4754, hsa-mir-1258, hsa-mir-4678, hsa-mir-1225, hsa-mir-4323, hsa-mir-4276,
hsa-mir-6772, hsa-mir-195, hsa-mir-487b, hsa-mir-1470, hsa-mir-5197, hsa-mir-4530, hsa-mir-4287, hsa-mir-5705, hsa-mir-3929, hsa-mir-34c, hsa-mir-3202-1, hsa-mir-4741, hsa-mir-3185, hsa-mir-6511a-2, hsa-mir-4521, hsa-mir-3661, hsa-mir-10399, hsa-mir-3679, hsa-mir-1302-3, hsa-mir-4514, hsa-mir-7-1, hsa-mir-5584, hsa-mir-603, hsa-mir-1200, hsa-mir-3927,
hsa-mir-548aj-2, hsa-mir-3188, hsa-mir-10394, hsa-mir-101-1, hsa-mir-3928, hsa-mir-3137, hsa-mir-4424, hsa-mir-8075, hsa-mir-3940, hsa-mir-6777, hsa-mir-4484, hsa-mir-4667, hsa-mir-23b, hsa-mir-539, hsa-mir-29b-1, hsa-mir-10395, hsa-mir-2355, hsa-mir-5088, hsa-mir-329-1, hsa-mir-548al, hsa-mir-3124, hsa-mir-4279, hsa-mir-3671, hsa-let-7a-3, hsa-mir-4488,
hsa-mir-4706, hsa-mir-1185-1, hsa-mir-7-3, hsa-mir-4705, hsa-mir-7844, hsa-mir-561, hsa-mir-8089, hsa-mir-199a-1, hsa-mir-339, hsa-mir-550a-2, hsa-mir-4496, hsa-mir-7515, hsa-mir-6077, hsa-mir-466, hsa-mir-4638, hsa-mir-4429, hsa-mir-6793, hsa-mir-6821, hsa-mir-3180-1, hsa-mir-2110, hsa-mir-4668, hsa-mir-3173, hsa-mir-4711, hsa-mir-1184-2, hsa-mir-661,
hsa-mir-197, hsa-mir-12136, hsa-mir-663a, hsa-mir-629, hsa-mir-1908, hsa-mir-6724-4, hsa-mir-4712, hsa-mir-4310, hsa-mir-7852, hsa-mir-5190, hsa-mir-4455, hsa-mir-650, hsa-mir-6810, hsa-mir-1183, hsa-mir-4252, hsa-mir-6730, hsa-mir-6081, hsa-mir-6722, hsa-mir-1538, hsa-mir-323a, hsa-mir-3117, hsa-mir-23c, hsa-mir-5684, hsa-mir-621, hsa-mir-638,
hsa-mir-11401, hsa-mir-3152, hsa-mir-139, hsa-mir-1296, hsa-mir-1182, hsa-mir-543, hsa-mir-4495, hsa-mir-1184-1, hsa-mir-7160, hsa-mir-1302-10, hsa-mir-1244-4, hsa-mir-6841, hsa-mir-6787, hsa-mir-12127, hsa-mir-4767, hsa-mir-12135, hsa-mir-6880, hsa-mir-3975, hsa-mir-133a-1, hsa-mir-6762, hsa-mir-4659a, hsa-mir-3691, hsa-mir-4728, hsa-mir-6724-3, hsa-mir-330,
hsa-mir-4715, hsa-mir-7846, hsa-mir-655, hsa-mir-138-1, hsa-mir-3648-1, hsa-mir-3180-5, hsa-mir-4746, hsa-mir-9-3, hsa-mir-7977, hsa-mir-5588, hsa-mir-5700, hsa-mir-6751, hsa-mir-3200, hsa-mir-1193, hsa-mir-129-1, hsa-mir-5696, hsa-mir-483, hsa-mir-7854, hsa-mir-1-2, hsa-mir-7845, hsa-mir-6726, hsa-mir-3130-2, hsa-mir-1207, hsa-mir-4748, hsa-mir-4784,
hsa-mir-4312, hsa-mir-4801, hsa-mir-29a, hsa-mir-4710, hsa-mir-3978, hsa-mir-5703, hsa-mir-1471, hsa-mir-3605, hsa-mir-4489, hsa-mir-4660, hsa-mir-329-2, hsa-mir-3135a, hsa-mir-371b, hsa-mir-1206, hsa-mir-548b, hsa-mir-578, hsa-mir-125b-2, hsa-mir-7850, hsa-mir-1294, hsa-mir-3974, hsa-mir-7159, hsa-mir-4444-1, hsa-mir-203b, hsa-mir-1273c, hsa-mir-4520-2,
hsa-mir-4695, hsa-mir-1234, hsa-mir-4640, hsa-mir-5004

Level 2: binding at a promoter supported by high-throughput data (421):
hsa-mir-106b, hsa-mir-6743, hsa-mir-6508, hsa-mir-4803, hsa-mir-6770-1, hsa-mir-6789, hsa-mir-103a-1, hsa-mir-6806, hsa-mir-4722, hsa-mir-4779, hsa-mir-583, hsa-mir-6804, hsa-mir-1304, hsa-mir-30e, hsa-mir-22, hsa-mir-562, hsa-mir-4658, hsa-mir-4676, hsa-mir-942, hsa-mir-26b, hsa-mir-3657, hsa-mir-6786, hsa-mir-6758, hsa-mir-26a-2, hsa-mir-6514,
hsa-mir-98, hsa-mir-607, hsa-mir-941-3, hsa-mir-20a, hsa-mir-4515, hsa-mir-5009, hsa-let-7f-2, hsa-mir-1248, hsa-mir-4479, hsa-mir-6866, hsa-mir-4666a, hsa-mir-2278, hsa-mir-3658, hsa-mir-3613, hsa-mir-6859-1, hsa-mir-1276, hsa-mir-130b, hsa-mir-107, hsa-mir-1226, hsa-mir-6728, hsa-mir-6742, hsa-mir-6851, hsa-mir-6832, hsa-mir-6511a-1, hsa-mir-6859-3,
hsa-mir-6849, hsa-mir-30b, hsa-mir-3064, hsa-mir-647, hsa-mir-5089, hsa-mir-6749, hsa-mir-32, hsa-mir-3611, hsa-mir-196a-1, hsa-mir-4504, hsa-mir-4669, hsa-mir-643, hsa-mir-4457, hsa-mir-6757, hsa-mir-6783, hsa-mir-4458, hsa-mir-3680-2, hsa-mir-6731, hsa-mir-941-2, hsa-mir-887, hsa-mir-1285-1, hsa-mir-4714, hsa-mir-5090, hsa-mir-3192, hsa-mir-4707,
hsa-mir-4642, hsa-mir-7843, hsa-mir-6767, hsa-mir-4765, hsa-mir-6895, hsa-mir-3179-1, hsa-mir-5094, hsa-mir-5187, hsa-mir-19b-1, hsa-mir-941-1, hsa-mir-4673, hsa-mir-6766, hsa-mir-1229, hsa-mir-5194, hsa-mir-6802, hsa-mir-4725, hsa-mir-6854, hsa-mir-5585, hsa-mir-641, hsa-mir-7974, hsa-mir-3120, hsa-mir-326, hsa-mir-8072, hsa-mir-6830, hsa-mir-25,
hsa-mir-5699, hsa-mir-454, hsa-mir-593, hsa-mir-449c, hsa-mir-4476, hsa-mir-3128, hsa-mir-6755, hsa-mir-1233-1, hsa-mir-1236, hsa-mir-611, hsa-mir-6855, hsa-mir-6750, hsa-mir-6817, hsa-mir-6797, hsa-mir-6847, hsa-mir-8055, hsa-mir-449a, hsa-mir-6805, hsa-mir-1306, hsa-mir-555, hsa-mir-4540, hsa-mir-1307, hsa-mir-7161, hsa-mir-6775, hsa-mir-6844,
hsa-mir-613, hsa-mir-6852, hsa-mir-3651, hsa-mir-4326, hsa-mir-6513, hsa-mir-761, hsa-mir-3198-2, hsa-mir-6133, hsa-mir-6785, hsa-mir-3656, hsa-mir-6515, hsa-mir-1289-2, hsa-mir-943, hsa-mir-635, hsa-mir-3939, hsa-mir-6878, hsa-mir-6865, hsa-mir-589, hsa-mir-6845, hsa-mir-553, hsa-mir-3199-2, hsa-mir-3191, hsa-mir-1256, hsa-mir-1909, hsa-mir-7109,
hsa-mir-6801, hsa-mir-4730, hsa-mir-6848, hsa-mir-3662, hsa-mir-5000, hsa-mir-6864, hsa-mir-941-4, hsa-mir-939, hsa-mir-4781, hsa-mir-4655, hsa-mir-579, hsa-mir-598, hsa-mir-548a-3, hsa-mir-7110, hsa-mir-7976, hsa-mir-3917, hsa-let-7i, hsa-mir-3941, hsa-mir-320b-2, hsa-mir-4721, hsa-mir-580, hsa-mir-616, hsa-mir-5047, hsa-mir-147b, hsa-mir-4720,
hsa-mir-6834, hsa-mir-2277, hsa-mir-1302-11, hsa-mir-4281, hsa-mir-1288, hsa-mir-630, hsa-mir-6853, hsa-mir-6776, hsa-mir-423, hsa-mir-4663, hsa-mir-4804, hsa-mir-921, hsa-mir-92a-1, hsa-mir-449b, hsa-mir-3684, hsa-mir-6739, hsa-mir-4771-2, hsa-mir-615, hsa-mir-4769, hsa-mir-4745, hsa-mir-4639, hsa-mir-6780a, hsa-mir-550a-1, hsa-mir-548o-2, hsa-mir-6827,
hsa-mir-619, hsa-mir-3652, hsa-mir-6780b, hsa-mir-6886, hsa-mir-3165, hsa-mir-548e, hsa-mir-6125, hsa-mir-6892, hsa-mir-6838, hsa-mir-6719, hsa-mir-5001, hsa-mir-4517, hsa-mir-762, hsa-mir-186, hsa-mir-6516, hsa-mir-30d, hsa-mir-3686, hsa-mir-640, hsa-mir-203a, hsa-mir-6747, hsa-mir-569, hsa-mir-1278, hsa-mir-345, hsa-mir-3189, hsa-mir-636,
hsa-mir-6734, hsa-mir-15a, hsa-mir-7108, hsa-mir-3680-1, hsa-mir-5582, hsa-mir-3122, hsa-mir-588, hsa-mir-16-1, hsa-mir-601, hsa-mir-1914, hsa-mir-548ar, hsa-mir-625, hsa-mir-6862-1, hsa-mir-4750, hsa-mir-940, hsa-mir-3610, hsa-mir-544b, hsa-mir-6885, hsa-mir-6862-2, hsa-mir-7111, hsa-mir-3146, hsa-mir-3132, hsa-mir-548s, hsa-mir-648, hsa-mir-4258,
hsa-mir-558, hsa-mir-4657, hsa-mir-3170, hsa-mir-19a, hsa-mir-6812, hsa-mir-17, hsa-mir-5091, hsa-mir-5587, hsa-mir-4292, hsa-mir-484, hsa-mir-4744, hsa-mir-6790, hsa-mir-4519, hsa-mir-3620, hsa-mir-4690, hsa-mir-6893, hsa-mir-1281, hsa-mir-4677, hsa-mir-3157, hsa-mir-658, hsa-mir-3655, hsa-mir-3654, hsa-mir-5692b, hsa-mir-1204, hsa-mir-4738,
hsa-mir-3115, hsa-mir-6506, hsa-mir-340, hsa-mir-4753, hsa-mir-193a, hsa-mir-126, hsa-mir-5706, hsa-mir-16-2, hsa-mir-1238, hsa-mir-4295, hsa-mir-3618, hsa-mir-1227, hsa-mir-582, hsa-mir-4448, hsa-mir-7705, hsa-mir-6781, hsa-mir-4727, hsa-mir-4461, hsa-mir-3936, hsa-mir-6850, hsa-mir-8077, hsa-mir-30c-2, hsa-mir-4485, hsa-mir-1277, hsa-mir-1322,
hsa-mir-3163, hsa-mir-6856, hsa-mir-4742, hsa-mir-5008, hsa-mir-1284, hsa-mir-590, hsa-mir-3127, hsa-mir-3677, hsa-mir-1254-1, hsa-mir-6840, hsa-mir-624, hsa-mir-4453, hsa-mir-4782, hsa-mir-4653, hsa-mir-7851, hsa-mir-301a, hsa-mir-21, hsa-mir-6873, hsa-mir-4789, hsa-mir-6800, hsa-let-7g, hsa-mir-6869, hsa-mir-1233-2, hsa-mir-623, hsa-mir-4534,
hsa-mir-301b, hsa-mir-4467, hsa-mir-6826, hsa-mir-4498, hsa-mir-4434, hsa-mir-6816, hsa-mir-6839, hsa-mir-6769a, hsa-mir-1303, hsa-mir-30c-1, hsa-mir-6070, hsa-mir-30a, hsa-mir-3153, hsa-mir-4523, hsa-mir-3150a, hsa-mir-6831, hsa-mir-6511b-1, hsa-mir-3177, hsa-mir-937, hsa-mir-659, hsa-mir-151a, hsa-mir-6084, hsa-mir-6770-3, hsa-mir-3607, hsa-mir-941-5,
hsa-mir-499a, hsa-mir-4774, hsa-mir-4796, hsa-mir-4449, hsa-mir-378j, hsa-mir-7150, hsa-mir-4632, hsa-mir-4786, hsa-mir-3138, hsa-mir-6501, hsa-mir-3160-1, hsa-mir-365b, hsa-mir-93, hsa-mir-591, hsa-mir-628, hsa-mir-4651, hsa-mir-4644, hsa-mir-6791, hsa-mir-1825, hsa-mir-4646, hsa-mir-6882, hsa-mir-33a, hsa-mir-5697, hsa-mir-6825, hsa-mir-6889,
hsa-mir-4469, hsa-mir-644a, hsa-mir-548ac, hsa-mir-632, hsa-mir-548l, hsa-mir-6857, hsa-mir-576, hsa-mir-586, hsa-mir-18a, hsa-mir-4723, hsa-mir-3176, hsa-mir-505, hsa-mir-4751, hsa-mir-6879, hsa-mir-486-1, hsa-mir-6807, hsa-mir-6877, hsa-mir-548d-1, hsa-mir-6512, hsa-mir-6803, hsa-mir-6752, hsa-mir-6820, hsa-mir-548aw, hsa-mir-4512, hsa-mir-3179-4,
hsa-mir-664a, hsa-mir-1293, hsa-mir-4761, hsa-mir-626, hsa-mir-612, hsa-mir-5695, hsa-mir-4787, hsa-mir-877, hsa-mir-6894, hsa-mir-6884, hsa-mir-3121, hsa-mir-2909, hsa-mir-3140, hsa-mir-3912, hsa-mir-15b, hsa-mir-1302-5, hsa-mir-6759, hsa-mir-6874, hsa-mir-5581, hsa-mir-5191, hsa-mir-4435-2

Transcription factor: SUMO2 (small ubiquitin like modifier 2)
